# oxidative stress resistance: abnormal

Organism: Nakaseomyces glabratus CBS 138
Source: Candida Genome Database phenotype annotations

The level of resistance to oxidative stress.

Genes whose perturbation gives this phenotype (2):
- ERG6 (sterol 24-C-methyltransferase): null, haploid, classical genetics, higher ROS levels under treatment with catechin + azoles PMID:39452706
- HAP1A: null, haploid, classical genetics PMID:39440948
